PMC6802116-41467 2019 12517 MOESM5 ESM.xlsx-Sheet1-D9 8 GNF2-SERPINB5 CENPX
Homo sapiens, Enrichr library Rummagene transcription factors

Study: PMC6802116
Set type: gene sets mined from supplementary tables of open-access papers
Resource: https://rummagene.com/

Genes (397):
ADGRF4, ADORA2B, AHNAK2, ALDH3B2, ALPG, ALPI, ALPP, AMIGO2, ANGPTL4, ANLN, ANO1, ANXA8, ANXA8L1, AP1S3, AREG, ARHGAP23, ARL4D, ATP6V1B1, AURKB, B3GNT4, BARX1, BCAR3, BEAN1, BIRC5, BIRC7,
CACNG4, CACNG6, CALB2, CALHM3, CALML5, CASP14, CATSPER1, CCDC190, CCDC9B, CCNB1, CCNB2, CCND1, CCNE1, CDA, CDC20, CDC45, CDCA4, CDCA5, CDCP1, CDH3, CDT1, CFAP45, CGB1, CGB2, CGB3,
CGB5, CGB7, CGB8, CHST5, CHST6, CKM, CKS2, CLCA4, CLEC18A, CLEC18B, CLEC18C, CLIC3, CMTM7, CNGB1, CNTNAP2, COL17A1, COL7A1, COX6B2, CRABP2, CRCT1, CRYBG2, CST6, CTSL, CTSV, CYP24A1,
CYP4F22, CYSRT1, DAW1, DHDH, DKK1, DLX3, DMBX1, DMKN, DRC1, DSG3, E2F1, E2F7, ELF5, EME1, EPHA2, EPHX4, EREG, ESPN, FAM25A, FAM25C, FAM25G, FAT2, FGFBP1, FHOD3, FLNB,
FNDC11, FOSL1, FOXD1, FOXJ1, FOXL1, FOXL2, FRMD5, FSCN1, GAS2L2, GATA3, GINS2, GJB3, GJB4, GJB5, GJB6, GNA15, GPR15LG, GPR39, GPR87, GPRC5A, GSDMC, H2AC4, H2AC8, H2BC11, H2BC13,
H2BC26, H2BC5, H3C13, H3C14, H3C15, H3C2, H4C1, H4C11, H4C12, H4C13, H4C14, H4C15, H4C16, H4C2, H4C3, H4C4, H4C5, H4C6, H4C8, H4C9, HAPLN1, HEPHL1, HES2, HJURP, HMGA1,
HMGA2, HROB, ICAM5, IFI27, IFI27L1, IFI27L2, IFNE, IGFBP6, IL18, IL20RB, IL31RA, IL36RN, IRAK2, ISG15, ITGA3, ITGB4, ITGB6, IVL, KCNA7, KCNN4, KCP, KIF18B, KIF20A, KIF2C, KIFC1,
KISS1, KLC3, KLHDC7B, KLK10, KLK5, KLK6, KLK7, KLK8, KLK9, KRT13, KRT14, KRT15, KRT16, KRT17, KRT19, KRT4, KRT5, KRT6A, KRT6B, KRT6C, KRT7, KRT78, KRT80, KRT81, KRT9,
LAMA3, LAMB3, LAMC2, LCE3A, LCE3B, LCE3C, LCE3D, LCE3E, LEMD1, LGR6, LHB, LRRC8A, LRRN1, LY6D, LY6E, LY6G6C, LYPD2, LYPD3, MAB21L4, MALL, MB, MBOAT2, MCM2, MELTF, MET,
MFSD2B, MMP13, MMP28, MROH6, MUC16, MUC21, MYBL2, MYL2, NAGS, NECTIN1, NIPAL4, NKAIN4, NMU, NOG, NPBWR1, NTF4, ODAPH, OIP5, P2RY2, PADI1, PADI3, PBK, PHACTR3, PIMREG, PIP5KL1,
PITX1, PKD1L2, PKM, PKMYT1, PKP1, PLAAT3, PLAC1, PLAG1, PLEC, PLEKHN1, PLK1, PLXNA1, POC1A, PORCN, PPL, PPP1R13L, PPP1R3G, PRB1, PRB2, PRB3, PRB4, PRH1, PRH2, PROM2, PROSER2,
PSCA, PTGES, PTPRU, PTTG1, PTTG2, PTTG3P, RAD51, RAD54L, RAET1E, RAET1G, RAET1L, RDM1, RECQL4, RFX8, RGS20, RGS9BP, RHCG, RHOD, RHOF, RP1L1, RPL39L, RPTN, RRAD, S100A2, S100A4,
SACK1A, SACK1C, SACK1H, SBSN, SCEL, SEC14L2, SEMA7A, SERPINB3, SERPINB4, SERPINB5, SFN, SH2D5, SHC3, SHCBP1, SIX1, SLAMF9, SLC13A5, SLC16A3, SLC16A5, SLC2A1, SLC35F2, SLC38A5, SLC39A2, SLC4A11, SLC7A5,
SLCO1B1, SLCO1B3, SLCO1B7, SLPI, SLURP1, SMCO2, SNCG, SPC24, SPRR1B, SPRR2A, SPRR2B, SPRR2D, SPRR2E, SPRR2F, SPRR2G, SPRR3, SPTBN2, SULT2B1, SYT8, TACSTD2, TBC1D2, TEDC2, TFAP2A, TGM2, TGM4,
TGM5, TH, TINAGL1, TK1, TMEM139, TMEM40, TMPRSS11D, TNNC2, TNNI2, TNNI3, TNNT1, TNS4, TP63, TP73, TPX2, TRAIP, TRIM29, TRIP13, TTC9, TUBA4A, UBE2C, UBE2S, UCN2, UGT1A10, UGT1A7,
UGT1A8, UGT1A9, ULBP1, ULBP2, ULBP3, UNC13D, UPK2, UPK3B, VGLL1, VSTM2L, VWA3A, WDR38, WDR62, WFDC3, WNT10A, WNT11, WNT5B, WNT7A, WNT7B, XDH, ZNF185, ZNF750
